Organism: Rattus norvegicus
Source: Gene Ontology annotations
Aspect: biological process
Evidence codes: ISO sequence orthology; ISS sequence or structural similarity

Genes annotated directly (1):
- Foxd1 (forkhead box D1): involved in, ISS; ISO

GO term: dichotomous subdivision of terminal units involved in ureteric bud branching
The process in which a ureteric bud bifurcates at its end.
Identifier: GO:0060678
Synonyms: bifid subdivision of terminal units involved in ureteric bud branching
Parent terms: is a dichotomous subdivision of an epithelial terminal unit; part of branching involved in ureteric bud morphogenesis
